HP_MACULAR_PSEUDOCOLOBOMA
Homo sapiens, MSigDB 2026.2.Hs, Human Phenotype Ontology

Macular pseudocoloboma. A so-called macular coloboma is characterized by a sharply defined, usually excavated, area without neuroretina and RPE tissues in the central area of the fundus. This lesion is not related to classical colobomas associated with optic fissure closure defects. [https://orcid.org/0000-0001-8727-6592, PMID:15069441, PMID:36682978]

Exact source: HP:0001116

Members (16):
- ALMS1 (ALMS1 centrosome and basal body associated protein)
- CABP4 (calcium binding protein 4)
- CLDN19 (claudin 19)
- CRB1 (crumbs cell polarity complex component 1)
- DHX38 (DEAH-box helicase 38)
- KCNJ13 (potassium inwardly rectifying channel subfamily J member 13)
- LCA5 (lebercilin LCA5)
- LRAT (lecithin retinol acyltransferase)
- MMACHC (metabolism of cobalamin associated C)
- NMNAT1 (nicotinamide nucleotide adenylyltransferase 1)
- OTX2 (orthodenticle homeobox 2)
- PRPH2 (peripherin 2)
- PRPS1 (phosphoribosyl pyrophosphate synthetase 1)
- RPE65 (retinoid isomerohydrolase RPE65)
- SPATA7 (spermatogenesis associated 7)
- TENM3 (teneurin transmembrane protein 3)
